Organism: Homo sapiens
Source: DGIdb

Targets (4):
- CASP8 (caspase 8): CIViC
- CNR1 (cannabinoid receptor 1): TTD
- SCN10A (sodium voltage-gated channel alpha subunit 10): TTD
- TNFRSF10B (TNF receptor superfamily member 10b): agonist, antibody; ChEMBL, MyCancerGenome, TALC, TTD

Compound: CONATUMUMAB
